WAY-117823
Homo sapiens, Probes & Drugs

Targets (6):
- GAA (alpha glucosidase): biochemical pActivity 4.75
- HPGD (15-hydroxyprostaglandin dehydrogenase): biochemical pActivity 4.8
- IMPA1 (inositol monophosphatase 1): biochemical pActivity 6.15
- L3MBTL1 (L3MBTL histone methyl-lysine binding protein 1): biochemical pActivity 5.2
- MAPT (microtubule associated protein tau): biochemical pActivity 4.5
- RORC (RAR related orphan receptor C): biochemical pActivity 6.1
